Organism: Homo sapiens
Source: Harmonizome
Disease- or phenotype-causing gene mutations for heritable human diseases or phenotypes curated from biomedical publications

combined oxidative phosphorylation deficiency 15: MTFMT
pyloric stenosis, infantile hypertrophic, 4: IHPS4
[gamma-glutamyltransferase, familial high serum]: GGT2P
deafness, autosomal dominant 20/26: ACTG1
bile acid synthesis defect, congenital, 3: CYP7B1
hypoaldosteronism, congenital, due to cmo ii deficiency: CYP11B2
leigh syndrome, french-canadian type: LRPPRC
  Saguenay-Lac-St. Jean (SLSJ) type congenital lactic acidosis, a French Canadian form of Leigh syndrome (see this term), is a mitochondrial disease characterized by chronic metabolic acidosis, hypotonia, facial dysmorphism and delayed development. (Orphanet Rare Disease Ontology, Orphanet_70472)
{stroke, ischemic, susceptibility to}: F2, F5
fanconi anemia, complementation group n: PALB2
ladd syndrome: FGF10, FGFR2, FGFR3
  An autosomal dominant disease that is characterized by abnormalities affecting the lacrimal and salivary glands and ducts, ears, teeth and fingers and toes. (Human Disease Ontology, DOID_0050331)
?microcephaly 8, primary, autosomal recessive: CEP135
[blood group, lutheran system]: BCAM
spondylometaphyseal dysplasia with cone-rod dystrophy: PCYT1A
bladder cancer, somatic: FGFR3, KRAS, RB1
dyskeratosis congenita, autosomal recessive 5: RTEL1
{diabetes, type 2}: PPARG
exudative vitreoretinopathy 2, x-linked: NDP
?deafness, autosomal dominant 4b: CEACAM16
arrhythmogenic right ventricular dysplasia 3: ARVD3
megaloblastic anemia-1, finnish type: CUBN
{encephalopathy, acute, infection-induced, 4, susceptibility to}: CPT2
epileptic encephalopathy, early infantile, 18: SZT2
cardiomyopathy, dilated, 1f and limb-girdle muscular dystrophy type 1d: CMD1F
charcot-marie-tooth disease, type 2a2: MFN2
immunodeficiency 11: CARD11
{systemic lupus erythematosus, susceptibility to, 8}: SLEB8
{?breast cancer susceptibility}: NQO2
cardiomyopathy, familial hypertrophic 6: PRKAG2
adrenocortical tumor, somatic,: PRKAR1A
{dermatitis, atopic, susceptibility to, 7}: ATOD7

Collection: OMIM Gene-Disease Associations
